microRNA set: signal transduction by p53 class mediator (GO:0072331)
Species: Rattus norvegicus
Database: miEAA, GO Annotations indirect mature

microRNAs (5):
- rno-miR-181a-5p
- rno-miR-30a-5p
- rno-miR-30b-5p
- rno-miR-30c-5p
- rno-miR-34a-5p
